Set: Familial porencephaly
Species: Homo sapiens
Database: Enrichr library Rare Diseases AutoRIF Gene Lists
Set type: genes associated with a disease
Resource: https://amp.pharm.mssm.edu/geneshot/

Genes (49):
- AFP (alpha fetoprotein)
- AIDA (axin interactor, dorsalization associated)
- AIP (AHR interacting HSP90 co-chaperone)
- ASPM (assembly factor for spindle microtubules)
- BAX (BCL2 associated X, apoptosis regulator)
- C3 (complement C3)
- CACNA1A (calcium voltage-gated channel subunit alpha1 A)
- CALB1 (calbindin 1)
- CAST (calpastatin)
- COL14A1 (collagen type XIV alpha 1 chain)
- COL4A1 (collagen type IV alpha 1 chain)
- COL4A2 (collagen type IV alpha 2 chain)
- COL4A3 (collagen type IV alpha 3 chain)
- COL4A4 (collagen type IV alpha 4 chain)
- COL4A5 (collagen type IV alpha 5 chain)
- CPE (carboxypeptidase E)
- CYP3A4 (cytochrome P450 family 3 subfamily A member 4)
- CYP3A5 (cytochrome P450 family 3 subfamily A member 5)
- CYP3A7 (cytochrome P450 family 3 subfamily A member 7)
- DCD (dermcidin)
- ECD (ecdysoneless cell cycle regulator)
- EDA (ectodysplasin A)
- ERG (ETS transcription factor ERG)
- FGFR3 (fibroblast growth factor receptor 3)
- GAL (galanin and GMAP prepropeptide)
- GALE (UDP-galactose-4-epimerase)
- GFAP (glial fibrillary acidic protein)
- GLA (galactosidase alpha)
- HP (haptoglobin)
- KLHL27 (kelch like family member 27)
- L1CAM (L1 cell adhesion molecule)
- MAL (mal, T cell differentiation protein (MAL blood group))
- MBP (myelin basic protein)
- MECP2 (methyl-CpG binding protein 2)
- MOG (myelin oligodendrocyte glycoprotein)
- MSC (musculin)
- MTHFR (methylenetetrahydrofolate reductase)
- NATP (N-acetyltransferase pseudogene)
- OFD1 (OFD1 centriole and centriolar satellite protein)
- POLE (DNA polymerase epsilon, catalytic subunit)
- POMC (proopiomelanocortin)
- POR (cytochrome p450 oxidoreductase)
- SELL (selectin L)
- SLC2A1 (solute carrier family 2 member 1)
- STS (steroid sulfatase)
- TES (testin LIM domain protein)
- TNN (tenascin N)
- TTPA (alpha tocopherol transfer protein)
- TUBA1A (tubulin alpha 1a)
